# AGGF1P1

Organism: Homo sapiens
Source: miEAA, NPInter mature

microRNAs (4):
- hsa-miR-216a-3p
- hsa-miR-140-3p
- hsa-miR-3681-3p
- hsa-miR-27b-3p
